Gene set: covalent chromatin modification
Species: Homo sapiens
Database: Harmonizome dataset GO Biological Process Annotations 2015
Description: The alteration of DNA or protein in chromatin by the covalent addition or removal of chemical groups. (Gene Ontology, GO_0016569)
Link: http://amigo.geneontology.org/amigo/term/GO:0016569
Set type: biological process

Genes (303):
ACTL6A, APBB1, ARID4A, ARID4B, ASH1L, ASH2L, ASXL1, ATF2, ATM, ATXN3L, ATXN7, ATXN7L3, AURKA, AURKB, AURKC, BAP1, BAZ1B, BAZ2A, BCOR, BRCA2, BRCC3, BRD1, BRD4, BRD8, BRMS1,
BRMS1L, BRPF1, BRPF3, CARM1, CBX8, CCNB1, CDC73, CDK1, CDK2, CDYL, CHD5, CHEK1, CLOCK, COPRS, CPA4, CREBBP, CRTC2, CTBP1, CTCFL, CTR9, CUL4B, CXXC1, DCAF1, DDB1, DDB2,
DMAP1, DNAAF10, DNMT3A, DNMT3B, DOT1L, DPY30, DR1, DTX3L, EED, EHMT1, EHMT2, ELK4, ELP3, ELP4, ENY2, EP300, EP400, EPC1, EYA1, EYA2, EYA3, EZH1, EZH2, FBL, GTF3C4,
HASPIN, HAT1, HCFC1, HDAC1, HDAC10, HDAC11, HDAC2, HDAC3, HDAC4, HDAC5, HDAC6, HDAC7, HDAC8, HDAC9, HELLS, HIPK4, HLCS, HMGA2, HOPX, HSF4, HUWE1, ING3, ING4, ING5, IRF4,
JADE1, JADE2, JADE3, JAK2, JMJD6, KANSL1, KANSL2, KANSL3, KAT14, KAT2A, KAT2B, KAT5, KAT6A, KAT6B, KAT7, KAT8, KDM1A, KDM1B, KDM2A, KDM2B, KDM3A, KDM4A, KDM4C, KDM4D, KDM5B,
KDM5C, KDM5D, KDM6A, KDM6B, KDM7A, KDM8, KMT2A, KMT2B, KMT2C, KMT2D, KMT2E, KMT5A, KMT5B, KMT5C, LDB1, LEF1, LEO1, LOXL2, MAP3K12, MAP3K7, MBD3, MBIP, MCRS1, MEAF6, MECP2,
MED24, MEN1, MORF4L1, MSL1, MSL2, MSL3, MT3, MTA2, MYOD1, MYSM1, NAA50, NAA60, NACC2, NCOA1, NCOA2, NCOA3, NEK11, NSD1, NSD2, NSD3, OGA, OGT, PADI2, PADI4, PAF1,
PAXIP1, PCGF1, PCGF2, PER1, PER2, PHB1, PHC1, PHF2, PHF20, PHF8, PIM3, PKN1, POLE3, POLE4, PPM1F, PRDM14, PRDM2, PRDM5, PRDM6, PRDM7, PRDM8, PRDM9, PRKAA1, PRKAA2, PRKCA,
PRKCB, PRMT1, PRMT2, PRMT3, PRMT5, PRMT6, PRMT7, PRMT8, RAG1, RBBP5, RCOR1, REST, RING1, RIOX1, RNF168, RNF2, RNF20, RNF40, RNF8, RPS6KA4, RPS6KA5, RTF1, RUVBL1, RUVBL2, RYBP,
SALL1, SAP130, SATB1, SETD1A, SETD1B, SETD2, SETD3, SETD7, SETDB1, SETDB2, SETMAR, SFPQ, SGF29, SIN3A, SIN3B, SIRT1, SIRT2, SIRT3, SIRT6, SIRT7, SKIC8, SKP1, SMARCA4, SMARCAD1, SMYD1,
SMYD2, SMYD3, SPI1, SRCAP, SUDS3, SUPT3H, SUPT7L, SUV39H1, SUV39H2, SUZ12, TADA1, TADA2A, TADA3, TAF1, TAF10, TAF1L, TAF5, TAF5L, TAF6L, TAF9, TBL1X, TBL1XR1, TBL1Y, TCF3, TET2,
TET3, TRIM16, TRIM37, TRRAP, UBE2A, UBE2B, UBE2E1, UBE2N, UBE2U, UBR2, UHRF1, UIMC1, USP15, USP16, USP21, USP22, USP3, USP49, USP51, USP7, UTY, VRK1, WAC, WDR5, WDR82,
YEATS2, YEATS4, ZNF335
